# thrombophlebitis

Organism: Homo sapiens
Source: Harmonizome dataset DISEASES Text-mining Gene-Disease Association Evidence Scores
Set type: disease
Association: gene-disease associations from automated text-mining of biomedical literature
Measurement: association by text-mining

A phlebitis that results from a blood clot in the vessel. (Human Disease Ontology, DOID_3875)

Genes (68):
- SERPINC1 (serpin family C member 1)
- PROS1 (protein S)
- F2 (coagulation factor II, thrombin)
- F5 (coagulation factor V)
- F3 (coagulation factor III, tissue factor)
- F8 (coagulation factor VIII)
- PLG (plasminogen)
- NALF2 (NALCN channel auxiliary factor 2)
- F7 (coagulation factor VII)
- HLA-B (major histocompatibility complex, class I, B)
- IL31RA (interleukin 31 receptor A)
- EVL (Enah/Vasp-like)
- APOH (apolipoprotein H)
- CROCC (ciliary rootlet coiled-coil, rootletin)
- MTHFR (methylenetetrahydrofolate reductase)
- F9 (coagulation factor IX)
- PARP14 (poly(ADP-ribose) polymerase family member 14)
- SERPIND1 (serpin family D member 1)
- CRP (C-reactive protein)
- ALPP (alkaline phosphatase, placental)
- ALB (albumin)
- PARVA (parvin alpha)
- KAT8 (lysine acetyltransferase 8)
- ALPG (alkaline phosphatase, germ cell)
- ALPL (alkaline phosphatase, biomineralization associated)
- VWF (von Willebrand factor)
- ZBTB48 (zinc finger and BTB domain containing 48)
- PATE1 (prostate and testis expressed 1)
- PER1 (period circadian regulator 1)
- PLAT (plasminogen activator, tissue type)
- COX5A (cytochrome c oxidase subunit 5A)
- F12 (coagulation factor XII)
- HEXD (hexosaminidase D)
- PSG9 (pregnancy specific beta-1-glycoprotein 9)
- TDO2 (tryptophan 2,3-dioxygenase)
- FBLIM1 (filamin binding LIM protein 1)
- RARS1 (arginyl-tRNA synthetase 1)
- SH2B3 (SH2B adaptor protein 3)
- PER2 (period circadian regulator 2)
- TTPA (alpha tocopherol transfer protein)
- OR10K1 (olfactory receptor family 10 subfamily K member 1)
- CAMP (cathelicidin antimicrobial peptide)
- AMY2A (amylase alpha 2A)
- CYP3A4 (cytochrome P450 family 3 subfamily A member 4)
- MLXIPL (MLX interacting protein like)
- RDH11 (retinol dehydrogenase 11)
- BIN1 (bridging integrator 1)
- HLA-C (major histocompatibility complex, class I, C)
- KCNAB2 (potassium voltage-gated channel subfamily A regulatory beta subunit 2)
- SELL (selectin L)
- SLC25A16 (solute carrier family 25 member 16)
- SELP (selectin P)
- NONO (non-POU domain containing octamer binding)
- NCR3 (natural cytotoxicity triggering receptor 3)
- PRSS21 (serine protease 21)
- SERPINF2 (serpin family F member 2)
- PITX1 (paired like homeodomain 1)
- SMUG1 (single-strand-selective monofunctional uracil-DNA glycosylase 1)
- POU2F3 (POU class 2 homeobox 3)
- CHRFAM7A (CHRNA7 (exons 5-10) and FAM7A (exons A-E) fusion)
- RUNX1T1 (RUNX1 partner transcriptional co-repressor 1)
- SORD (sorbitol dehydrogenase)
- ADO (2-aminoethanethiol dioxygenase)
- IDUA (alpha-L-iduronidase)
- PTS (6-pyruvoyltetrahydropterin synthase)
- ASRGL1 (asparaginase and isoaspartyl peptidase 1)
- CD79A (CD79a molecule)
- TPI1 (triosephosphate isomerase 1)
